trans-Golgi network membrane
Danio rerio, Gene Ontology annotations

The lipid bilayer surrounding any of the compartments that make up the trans-Golgi network.

Identifier: GO:0032588
Synonyms: trans Golgi network membrane
Parent terms: is a organelle membrane; part of trans-Golgi network
Aspect: cellular component
Evidence codes: IBA biological aspect of ancestor; IEA electronic annotation; ISS sequence or structural similarity

Genes annotated directly (3):
- rab11fip3 (RAB11 family interacting protein 3 (class II)): located in, ISS
- slc30a6 (solute carrier family 30 member 6): located in, ISS
- slc30a5 (solute carrier family 30 member 5): located in, ISS

Genes annotated directly: is active in, IBA | located in, IEA (5):
- aftpha (aftiphilin a)
- cabp7a (calcium binding protein 7a)
- cabp7b (calcium binding protein 7b)
- caln1 (calneuron 1)
- caln2 (calneuron 2)

Genes annotated directly: is active in, IBA (8):
- scamp5a (secretory carrier membrane protein 5a)
- slc66a2 (solute carrier family 66 member 2)
- baiap3 (BAI1 associated protein 3)
- tmem79a (transmembrane protein 79a)
- tepsin (TEPSIN adaptor related protein complex 4 accessory protein)
- scamp5b (secretory carrier membrane protein 5b)
- tmem79b (transmembrane protein 79b)
- asap1a (ArfGAP with SH3 domain, ankyrin repeat and PH domain 1a)

Genes annotated directly: located in, IEA (4):
arfip2b, aftphb, arfip1, arfip2a
